gga-miR-6564-3p
Gallus gallus, miRDB v6.0

Method: targets predicted by MirTarget, scored from 50 to 100; a score above 80 is most likely real

Predicted targets, score 80 to 90 (5):
- CHFR (checkpoint with forkhead and ring finger domains)
- ERMP1 (endoplasmic reticulum metallopeptidase 1)
- IFFO2 (intermediate filament family orphan 2)
- PLPP3 (phospholipid phosphatase 3)
- SDF4 (stromal cell derived factor 4)

Predicted targets, score 90 to 100 (2):
- PLA2R1 (phospholipase A2 receptor 1)
- PTMS (parathymosin)
